# Ollier disease

Organism: Rattus norvegicus
Source: Rat Genome Database disease ontology annotations
Evidence codes: ISO sequence orthology

A syndrome that is characterized by an asymmetric distribution of cartilagenous tumors, which may lead to skeletal deformities and limb-length discrepancy. This condition primarily affects the long bones and cartilage of the joints of the arms and legs, specifically the area where the shaft and head of a long bone meet.

Genes annotated directly (4):
- Kdm4c (lysine demethylase 4C): ISO from ClinVar PMID:25741868
- Idh2 (isocitrate dehydrogenase (NADP(+)) 2): ISO from CTD PMID:22057234
- Ptpn11 (protein tyrosine phosphatase, non-receptor type 11): ISO from CTD PMID:20577567
- Idh1 (isocitrate dehydrogenase (NADP(+)) 1): ISO from CTD PMID:22057234; ISO from ClinVar PMID:25741868

Identifier: DOID:4624
Synonyms: chondrodysplasia with hemangioma; chondroplasia angiomatosis; dyschondrodysplasia with hemangiomas; dyschondroplasia; dyschondroplasia and cavernous hemangioma; enchondromatosis
Parent terms: is a syndrome; is a osteochondrodysplasia
